endonuclease activity
Pseudomonas aeruginosa PAO1, Gene Ontology annotations

Catalysis of the cleavage of ester linkages within nucleic acids by creating internal breaks.

Identifier: GO:0004519
Parent terms: is a nuclease activity
Child terms with annotated genes: DNA endonuclease activity (13); RNA endonuclease activity (10)
Aspect: molecular function
Evidence codes: IBA biological aspect of ancestor; IEA electronic annotation

Genes annotated directly (1):
- PA1327 (protease): enables, IBA

Genes annotated directly: enables, IEA (13):
- PA3866 (pyocin protein)
- PA1938 (hypothetical protein)
- pys2 (pyocin-S2)
- PA2462 (hypothetical protein)
- PA0257 (hypothetical protein)
- PA0820 (hypothetical protein)
- PA0987 (hypothetical protein)
- xthA (exonuclease III)
- PA4172 (nuclease)
- crc (catabolite repression control protein)
- PA0978 (hypothetical protein)
- sbcD (exonuclease SbcD)
- PA2732 (hypothetical protein)

Further genes annotated to more specific terms (22):
fimT mutM nth PA0099 PA1675 PA1865 PA3614 PA3727 PA3982 PA5048 PA5335 pilU recA rnc rne rnhA rnhB rnpA ruvC uvrA uvrB uvrC
